histone H3 reader activity
Caenorhabditis elegans, Gene Ontology annotations

A histone reader that specifically binds either to an unmodified histone H3 or a form modified by a post-translational modification on a specific residue. The most common PTMs on histones are methylation, acetylation and phosphorylation.

Identifier: GO:0140006
Parent terms: is a histone reader activity
Child terms with annotated genes: histone H3K27me3 reader activity (2); histone H3K9me2/3 reader activity (1); histone H3K4me3 reader activity (3)
Aspect: molecular function
Evidence codes: IDA direct assay; IEA electronic annotation

Genes annotated directly (3):
- bra-1 (MYND-type domain-containing protein): enables, IEA
- bra-2 (MYND-type domain-containing protein): enables, IEA
- cec-4 (Chromo domain-containing protein cec-4): enables, IDA PMID:26607792

Further genes annotated to more specific terms (6):
- Y43H11AL.1 (ING domain-containing protein;PHD-type domain-containing protein)
- uad-2 (Chromo domain-containing protein)
- his-24 (Histone 24)
- hpl-2 (Chromobox protein homolog hpl-2)
- lsy-13 (ING family member lsy-13)
- ing-3 (Inhibitor of growth protein)
